Abnormality of the face
Homo sapiens, DisGeNET, curated associations

UMLS: C4025871
Class: Anatomical Abnormality

Associated genes (9):
- FDFT1 (farnesyl-diphosphate farnesyltransferase 1): score 0.30; GENOMICS_ENGLAND; 1 papers
- MN1 (MN1 proto-oncogene, transcriptional regulator): score 0.30; GENOMICS_ENGLAND; 1 papers
- UGP2 (UDP-glucose pyrophosphorylase 2): score 0.30; GENOMICS_ENGLAND; 1 papers
- PUM1 (pumilio RNA binding family member 1): score 0.30; GENOMICS_ENGLAND; 1 papers
- ZNF292 (zinc finger protein 292): score 0.30; GENOMICS_ENGLAND; 1 papers
- BRD4 (bromodomain containing 4): score 0.30; GENOMICS_ENGLAND; 1 papers
- TRAPPC4 (trafficking protein particle complex subunit 4): score 0.30; GENOMICS_ENGLAND; 1 papers
- FHIP2A (FHF complex subunit HOOK interacting protein 2A): score 0.30; GENOMICS_ENGLAND; 1 papers
- TET3 (tet methylcytosine dioxygenase 3): score 0.30; GENOMICS_ENGLAND; 0 papers
